Organism: Xenopus tropicalis
Source: Gene Ontology annotations
Aspect: biological process
Evidence codes: IMP mutant phenotype

Genes annotated directly (1):
- trim36 (tripartite motif containing 36): acts upstream of or within, IMP PMID:19675128

Further genes annotated to more specific terms (2):
not thrb

GO term: notochord morphogenesis
The process in which the anatomical structures of the notochord are generated and organized. The notochord is a mesoderm-derived structure located ventral of the developing nerve cord. In vertebrates, the notochord serves as a core around which other mesodermal cells form the vertebrae. In the most primitive chordates, which lack vertebrae, the notochord persists as a substitute for a vertebral column.
Identifier: GO:0048570
Parent terms: is a embryonic organ morphogenesis; part of notochord development
Child terms with annotated genes: notochord formation (1); notochord regression (1)
